HCC1419
Homo sapiens, Harmonizome dataset Klijn et al., Nat. Biotechnol., 2015 Cell Line Gene Expression Profiles

disease: primary ductal carcinoma (Cell Line Ontology, CLO_0003636)

Set type: cell line
Association: gene-cell line associations by differential expression of gene across cell lines
Measurement: gene expression by RNA-seq

High expression (1604):
WWP1, INE2, TTC19, MRPL13, PNPO, ZNF252P, HDAC11, ZNF7, PRR15L, NDUFAF6, SNX16, ZNF34, ZNF16, ZSWIM7, FAM86HP, RABEP1, ZNF251, ZNF250, NAPA-AS1, COMMD5, POLR2K, TRIQK, AKR7A3, CDK5RAP3, ACOX2,
TPD52L2, PPP6C, SLC4A5, ECT2L, ADNP, HIGD1A, NUCB2, PCMTD2, HMGCL, STAU1, NAPA, ARFRP1, RIDA, GALNT7, SPAG1, CSTF1, MTMR12, PHB1, MBOAT1, GOLGA1, KAT7, ZNF823, DNAJC5, SP2, TIMM10B,
ARFGEF2, TMED10P1, ZNF624, ALG1L2, TRAPPC9, SERF2, SPOP, ANKRD46, DPM1, GRINA, TMEM87A, RNF19A, GOLPH3, PAFAH2, RAB3D, CCDC149, XYLT2, MIR1282, EEIG1, NAAA, TTC23L, C17orf58, ZNF799, RMDN1, C8orf33,
ACTMAP, ZNF652, IMPA1, CA5B, MED9, MOCS3, DRC3, MAGED2, REEP1, MIEF2, OTUD6B-AS1, DECR1, PRPF6, GPAA1, MIPEP, C9orf152, MTBP, ZNF689, LEO1, OCEL1, LGALS8, CBX1, ARFIP2, STARD10, DBP,
PIGU, MFAP3L, RHOB, SHARPIN, VPS28, AZIN1, ZFAND1, SLC35A1, SLC2A4RG, ZGPAT, AAR2, LRRCC1, BBS1, RBM18, ZNF443, VIRMA, BCAS4, RNF11, C20orf204, SDF2, MRPL27, NKX3-1, ERAL1, NT5C1B-RDH14, RDH14,
TP53INP1, SPAG5-AS1, ZSWIM1, SGK3, SNX11, C8orf44-SGK3, DPY30, NORAD, ZFTRAF1, RTF2, CALCOCO2, MIR4263, RAE1, RNF167, DNAJC21, ACADSB, ITPKC, LOC100129034, CRIP1, TCEA2, MIMS2, RHPN2, ARL1, PSMB7, CMBL,
TP53INP2, TMEM167B, CISH, ZNF555, ZCWPW2, STX5, PADI2, MIA3, DERL1, RSPH1, MORN2, MRFAP1L1, CFAP45, SERF2-C15ORF63, EIF3H, AKR7L, WNK4, RALGAPB, UBE2V1, ATPAF2, ZNF20, ATP6V1C1, UTP23, EME1, CREB3L1,
TYW2, EGLN2, RNF139, RAB4B-EGLN2, ST13, ARHGAP39, HCG25, CDCP2, GOLGA2, PGAP3, SERAC1, GCSHP3, CYC1, SLC66A3, GAPVD1, ZHX1, ZHX1-C8orf76, RASD1, SNRNP35, ATP5F1E, NFE2L1, ZNF517, C8orf76, PEDS1-UBE2V1, SLC35B1,
MIR4728, PLA2G12A, LGALS8-AS1, ARFIP1, TTLL1, PDSS2, FAM222B, MYO18A, EMC3, SARAF, DCTN6, ERGIC3, NAT1, RPN2, PXMP4, NELFCD, TVP23B, COX6C, TMEM59, OST4, CCDC175, PEX11G, DYNLT1, ELMOD2, NFS1,
LRRC59, CACFD1, PTK2, SLMO2-ATP5E, LOC100506674, ZNF625-ZNF20, XBP1, TMEM232, WDR26, CPPED1, ZNF329, PDK2, DCAF13, PET100, ARRDC1, REEP6, TPPP, BAMBI, PIGT, LINC00674, TSPAN1, PEX13, KCTD6, TOP6BL, DDX27,
ACOT8, CRAT, FAM174B, LOC100506325, FCGRT, ATPSCKMT, SYCP2, MIEN1, LOC100130027, PEMT, SPEF1, GPR160, CNBD2, DUSP4, DHFR2, LAPTM4A, DYNLRB1, CNFN, PGM3, TMEM65, LCMT1, FOXH1, MAF1, RARS2, RNF103,
BBIP1, ZBTB6, LNX1, PRSS27, TOM1L2, PEX7, WASHC5, RNF185, MAN1B1, SLC4A1AP, ZNF252P-AS1, TRIB1, DHRS13, TRIM3, UBE2Z, SEC62, UQCC1, AURKA, CRNKL1, SYNJ2BP-COX16, SNF8, RNF114, NIPAL2, DNAJC28, AK4,
RAD21, CATSPERG, TFAP2C, SLC10A5, MT-TE, GUCD1, LOC100506679, BABAM2, ENPP1, SMIM14, DHRS7B, CCDC127, PPP1R16A, ROPN1L, LAMTOR3, PHYH, LOC100506538, COX16, MIR4742, GNAS, ZNF57, IFT52, CFAP43, STARD3, RAB22A,
COPZ1, TBC1D31, IFT140, YPEL5, DPY19L4, TINCR, LDLRAD1, MICB, SERHL2, SLC51A, FAM47E, PPP1R3D, PHF20, LOC100506354, VAPB, PHF12, RAD21-AS1, TMEM203, PGRMC2, YWHAZ, TCAP, DRG2, DRAM2, ZNF706, ZNF554,
NSMCE2, FBXL5, DCPH1, AGBL5, MT-TN, ESRP1, ADIRF, YIPF1, KPNA2, GPN1, TOB1, ACSL3, BRD3OS, ERBB2, SMIM22, HSBP1, TRAPPC2B, PPT1, TSPAN13, CHMP7, TJP3, VPS52, LARGE1, ZFYVE19, BRF2,
ATG16L1, GRB7, ZNF140, PSCA, ADORA2B, RAB1B, ZNF442, ZNF552, VPS13B, DNAL4, CAMK2N1, ADIRF-AS1, TP53RK, OSR2, BLTP2, CFAP298, BCAM, PARD6B, ZNF14, SLC22A23, TOLLIP-DT, IQUB, ERMP1, CRIP2, YIPF2,
SEC16A, SLAIN2, TMEM62, TECR, HSD17B14, RWDD2A, ZBTB46, ACSL1, SNX14, OSGIN2, HPX, GSTM3, SAMD10, TWF1, DPM2, MAP3K8, PCYOX1, FBXO4, SHMT1, ZFYVE21, RAMAC, STX16, SEC22A, PREX1, SSNA1,
SLC25A38, FSIP1, MLF1, CETN2, ACSS1, AKTIP, ZNF396, CCNE2, CINP, TMEM25, YIPF6, DNAI4, SUMF1, MT-ND6, FAM8A1, ZSWIM3, PLD6, CD164, PLAAT3, ERGIC1, SERINC4, TCP10L, MTERF2, FAM91A1, COQ10B,
SLC30A9, ATRAID, ATP6AP2, CLMN, SHISA5, TTC39A, FBXO36, TAF1A-AS1, TMEM254, TRIP4, TMEM205, HOMEZ, LMCD1, TMEM50B, ELAPOR1, MED23, HS1BP3, JPT2, BBOF1, RABEP2, DDX1, TSPYL1, COPS3, DOP1B, TMEM86A,
ZMYND10, OCIAD1, ARL8B, PEDS1, TSKU, FAM241A, THEM6, TMEM185A, DNAJB1, AGA, HADHB, MAN1C1, LOC100507306, MIR4680, TGFB3, ARHGAP10, AAMDC, EHHADH-AS1, TMEM134, DBT, GALNT6, PBX3, ZNF564, KDM7A-DT, RRM2B,
ATP5MC1, ATP6V1H, MIR4700, RETREG1, PPM1J, ACOT1, CTSA, NUDT16L1, SF3B6, PCMT1, YIPF4, PDXDC1, ZMAT5, WBP1, DNAI7, PEX19, SRD5A3, GLUD1, SERTAD3, ALDH2, SLC35F6, CTSD, SAXO2, DHRS2, COG7,
PRELID3B, SUOX, EXOSC4, AKR7A2, MMP25, LOC401052, EIF1AD, PCIF1, SNAP23, LOC100288798, SYNJ2BP, STN1, EPN2, FBXL22, NUDT4B, FLCN, GPD1L, CHRAC1, SELENOW, REPS2, NECAP1, EEF2K, LOC100130746, HEATR4, ZNF433,
LOC93622, EBAG9, ETFDH, MAK, MIR4737, NDUFB9, SUCLG2, UBXN8, NDRG3, SLC25A17, LRSAM1, USP30, RAB10, BMAL1, FAM228B, ZNF155, CFAP184, TMED3, TMEM150A, ARFGEF3, TCTA, CCDC125, WDR70, CNTD1, RNF181,
MTFR1, CSE1L, TMEM263, HILPDA, FAM219B, CFAP36, FP6628, DSN1, CLN3, LOC100506985, KIAA1671, EDF1, CD24, CPE, LRTOMT, VAMP8, SLC39A7, PDP1, SAR1B, RIBC1, NUDT12, ANXA9, SPRYD4, ACP2, IDI2,
NANOS1, NHERF1, FOXP3, LDHC, CGNL1, MACO1, CTSO, CCT6B, SERHL, FAM117A, PRSS8, PRKAG1, PPIL6, DYNC2LI1, EXD2, RAD1, BSCL2, MMUT, LOC148709, IL17RC, C5orf22, PSMD10, AMACR, CABLES2, FAM161B,
COPB1, KIF16B, GLUL, PEX11A, C1QTNF3-AMACR, CYB5R1, ZNF217, ZNF200, KCNK6, ZNF627, SPCS1, SYAP1, GINM1, MBOAT2, FBXO16, LOC100652768, C1QTNF9B, RNPEP, PRRT3, FUCA1, SUB1, RAB1A, PCOTH, NUDT4, IFITM10,
SPAG4, UAP1L1, PIGS, MGAT4A, UGDH, ZNF836, COG6, TSC22D3, MPHOSPH6, FIG4, RBKS, ZNF136, LRRC8E, ZNF230, ARL6IP5, KIF13B, TMEM128, MTA3, PKD1L3, COQ7, SYS1, ZFAND3, LY6G5C, TMEM135, SIRT4,
RNF121, ZNF506, DCAF10, USP27X-DT, RAB11A, MORF4L2-AS1, OSER1-DT, TEX56P, CYB5D2, ECI2, SENP8, ZNF440, PRDM4, BNIP3L, PIGX, SLC25A32, TCEA3, IRX5, ATXN1, SLX1A, LRIG1, TATDN1, BPHL, MARVELD3, MTSS1,
EAPP, HID1, INTS8, TPMT, ZNF205-AS1, LAMTOR1, PHKB, SGSM3, LRRC37A3, MICA, PMM2, NRAV, GSS, NEK11, DENND10P1, ALKBH5, PLA2G4C, ABCC11, MTMR3, SLC35A3, PRR5-ARHGAP8, ARF4, QDPR, HEXA, DTNB,
CCDC117, ZNRF2, MAPK3, LOC100129361, LCA5L, LRRFIP1, CREB3L4, EIF4E, ARLN, PPP2R5A, ANO10, GGCX, SREBF1, SFXN2, CFAP206, CCDC121, CBX4, NR4A2, GFER, C11orf65, COQ5, TBC1D30, PDCD4, ALDH3B2, TRIM34,
USP6, CENPQ, CD9, RPS6KB2, ADHFE1, GPR137B, ALG14, NUFIP2, ARHGEF37, BCL3, SNORA71E, UBE2N, FARP1, DGCR6, CPNE3, RABGAP1, GGPS1, GATA3, HYKK, CBY1, UBA3, DIABLO, MAPK6, SKP1P2, LURAP1L,
DNAJC27, DHRS12, RBIS, ACOT13, ST6GALNAC2, RPL8, DAB2, ATAD2B, CRACR2B, EMP2, PDZD11, NDUFC2, C8orf82, GATB, BABAM2-AS1, SRRM2-AS1, SPATA17, ATP5F1EP2, SEPSECS-DT, PDCL, BCL7C, ZNF41, REEP5, ZNF93, AKAP10,
MAP3K13, SURF1, FBXL3, ZNF222, RBBP9, TMEM214, GLB1, PUM2, FRS2, ETNK2, ZSCAN5B, ARFGAP3, SMCR8, NUDT9, EOLA1, AK8, ACOT2, MIR939, SLX1A-SULT1A3, PTPN1, ORMDL2, IBTK, HEBP2, STAM2, FAM86EP,
CAPS, BSDC1, GPR108, PDGFB, PLIN5, LOC728730, COPG1, TMCC3, ARSG, PDK3, EPS15L1, SPHAR, FAHD1, MORF4L1, RTBDN, TPRN, MTRNR2L1, NDUFC1, TSPAN31, ZNF487, RHCE, CLN5, FLJ23867, WSB2, GGCT,
MMAA, THAP6, PRICKLE2, SNX31, SPAG7, UFL1, TMEM141, ZNF732, IDH2, SIRT2, KREMEN1, SLC46A3, LSM3, IFT38, SUPT6H, HINT3, ZBED5-AS1, LOC100130157, SLC35A2, BANF1, ADCY5, RIPOR3, RGL2, RYBP, TRPS1,
SLC35E1, SHQ1, ZNF32, COMMD1, MKRN1, CCDC152, VMO1, NTAQ1, ATAD2, SLC25A16, APRG1, H2BC6, KCTD5, GORASP1, KAT5, USP50, LAMB2P1, TMEM150C, ING2, STX17-AS1, PNPLA2, XPNPEP3, CAPN7, SNX3, USP33,
LOC100506314, CIART, ERLEC1, MAGIX, GREB1, CYB561, ALDH4A1, USP32, ENTPD3-AS1, KRCC1, TCTN1, RAB8A, PPFIA3, METTL25, CRABP2, ZNF404, HNRNPH2, PDZD2, MT-TP, ABCD3, DCXR, H2AJ, PECR, RNR2, CTPS2,
SNORD4B, RMND1, ZNF622, SPDYA, PHLDB3, USP46, TAF11, RNFT1, MTRNR2L2, NOCT, DORIP1, ERVK3-1, NAXD, HEATR6, PEX3, STRN3, TAPT1, FAM86C1P, DNAAF3, OTUD6B, ANKRD13C, EFCAB11, ABHD1, CBR3-AS1, ING4,
NRBP1, PSMD6, CCDC148, ACACB, GPX4, MPP7, SLC12A2-DT, SCOC, MISFA, DHTKD1, SPECC1, SHOC2, POLR2G, OXR1, TM9SF2, APP, SEC22B, ZNF615, LSM1, PELI3, GDAP2, TBC1D8B, ZNF726, SPTY2D1, ELOA-AS1,
LRRFIP2, SELENOP, SIRT3, CSNK1A1, UBAC1, BCKDK, PI4K2B, CYP4V2, PCCA, FOXP1, SETMAR, DNAJA4, SLC33A2, ZNF563, EXOC3-AS1, CPM, NAA20, SELENOK, SLC11A2, SYNGR1, GARNL3, GRAMD2A, CCDC159, PHOX2A, DKFZP586I1420,
TMEM192, PRODH, LAP3, TMC4, ALKBH3, SIDT2, HBP1, TRAF4, MRPS30, MYL6, TAF9B, RUNDC3B, CENPU, MED29, NLRC4, MAN1A1, SLC5A2, LOC100130950, NDUFA6-DT, TESMIN, SERPINE3, AKR1A1, VSIG10L, ELL3, C2orf72,
BLVRA, KIAA0513, C19orf73, BCKDHB, PTK6, EEF1G, SMDT1, ZNF268, SATL1, UQCR10, NKIRAS1, AP1G1, ADGRV1, COL9A2, TOP3A, CRYL1, TMEM144, CDS1, SCP2, PP2D1, TIGD7, SWSAP1, IQCH, CFAP96, SPRY1,
SIDT1, EVL, SIAH2, TMBIM6, LEPROTL1, ROCK1P1, TMEM63B, RHOV, MRFAP1, MIR4695, ZNF213, MARCHF2, DUSP16, TLE6, RAB18, RABEPK, VSIG10, LRP2BP, PIH1D2, TMEM179B, ACYP2, GCAT, NDUFB1, TBC1D9, STK4-DT,
GALM, LOC100507395, LYRM2, PABPC3, DNASE2, FZD6, TMF1, SANBR, MTRNR2L8, ERGIC2, TP53TG5, ANKRD13C-DT, GGT1, WIPI1, IFT46, H3P6, FHDC1, RABL6, ZNF876P, NT5M, SLC50A1, SLC35H1, SPTSSA, SCAI, CCDC28A,
MRPL39, OSER1, PLEKHG6, DAPK2, ANXA7, LIN7B, TMBIM4, CA12, PPCS, SPOPL, KLHDC9, WEE2-AS1, MIR4461, KDM2A, GLO1, KCNE2, NECAB3, CHD6, TMEM254-AS1, S100A14, TRAF2, ATP6V1E1, KCTD21, MT-TA, ZNF844,
MSRB1, RTF1, SCAMP4, MANBAL, TENT5C, ZNFX1, RNF103-CHMP3, DEPTOR, ACOX3, SRP9, BLVRB, EPB41L4A, TMED2, CCDC191, NTN1, STAP2, FAM177A1, GATD3, LIMK2, RPS6KA5, PPCDC, MORC4, SNX21, COMMD7, RABAC1,
ZNF709, HHIPL2, KIFC2, MFSD8, TRAK1, ATP6AP1, PEX11B, AFTPH, ISOC1, HBS1L, FZD4, PAXX, ZNF225, ZNF763, LOC554206, MCCD1, ASAH1, KIF9-AS1, POC1A, NANS, RIPK2, PHKA2-AS1, PLPP5, TSR2, MTX2,
ZNF547, IFT172, KBTBD4, JARID2, AK9, KANK3, ELMO2, RAB11FIP1, BCAS2, DSTN, HSCB, SLC16A14, LAPTM4B, RPL36A-HNRNPH2, ZNF571, NBN, ZNF416, COG5, ZNF880, GRB2, GTF2H5, FBXW7, FAM47E-STBD1, SRSF6, FAM174A,
BFSP1, DOCK9, LINS1, SLC16A6, ANAPC13, LOC81691, PHF13, C6orf62, SPATA7, VPS11, LRRC75B, CPNE2, HMG20B, FAM86FP, METTL6, MTHFD2, SNORA2C, MRPL36, MIS12, SNAP29, IGSF8, OSCP1, ZACN, CAPNS1, UBE2C,
ATP2C2, MCM3AP-AS1, CDIPTOSP, ZBTB42, MIR1291, PRUNE1, GFPT1, LYRM9, IQCK, B3GNT2, PEX2, CCDC40, LOC100506207, FBXO25, SCIMP, TPM4, SPATA2, H4C8, NDUFA6, MIR4647, SMPDL3A, ZNF19, SLC25A11, LOC100507291, LRBA,
GTSE1-DT, ANKRA2, RFX2, PPP1R3B, KIAA0232, MIR635, HNRNPA1P10, ATP6V0E2, UBL5, GUF1, THUMPD3, ATG4A, LDLRAP1, FLYWCH2, RSPH9, TBC1D12, TVP23A, NCOA1, ZNF816, GRTP1, DNAJC27-AS1, NOL11, WDR45B, TOM1L1, FLJ37035,
RTN4IP1, PAIP1, USP38, LOC100506730, ASB8, NUMA1, ZNF226, ADM2, AMN1, LOC390806, ORC3, HGD, SLC25A23, UBE2E2, MYADM, LOC143188, BCAP31, RPL15, CAPZB, CHMP3, LDAF1, P2RX4, DALRD3, SAP18, RUNDC1,
E2F5, MT-ATP8, TMEM165, KLHDC8B, C1QTNF3, BTBD18, BLOC1S3, IFT27, ZDHHC11, RTN2, TMEM267, RAD9A, SULT1A3, TSTD1, TBCE, KLB, TCEANC, OAT, RNF39, SELENOT, ASB7, MED11, ACOX1, TBC1D22B, ZCCHC4,
PIP4P2, BRD3, GOLGA5, GTF2IRD1P1, VPS37A, HK2, ZNF629, B9D1, ZNF223, NDUFAF1, MT-TS1, PDIA3P1, GRHL1, ZNF420, RAB2A, ARFGAP2, SULT1A1, NADK2, TALDO1, SCNN1A, NMD3, SOD1, ZCRB1, SULT2B1, CLU,
CCDC192, POLN, CD302, PHEX, EIF4E3, DDAH2, GSTO2, ATP6V1G2, MAP7, SLC2A8, GATM, TCEAL3, BTD, SYNE4, PRRC1, MCEE, LOC143666, FPGT, NECTIN2, RAD54B, PRMT9, FMO5, INO80B-WBP1, KLHDC2, MIR4271,
RASSF1, EIF1B-AS1, AZI2, ROGDI, KIAA0825, POC1B, LINC01530, INPP5J, TTC21A, FBXO8, AP3S2, GNMT, MPND, CMYA5, VAPA, RUSF1, HNRNPF, LINC00938, PRPSAP2, DRG1, MCCC2, SIX1, MAPKAPK5, ZKSCAN4, RCAN3,
EOLA2, SLC13A3, MPV17, ZNF253, MORF4L2, CAMKMT, MRPS10, PRKCH, COIL, NAGA, ATG5, FAHD2CP, CHMP2A, MIR3654, TMEM225B, PATZ1, CIRSR, DNAH7, RETSAT, NDUFA5, EEF2KMT, TMEM167A, BRK1, TMCO1, ALDH3A2,
INSIG2, STAR, LRRC23, UFSP2, ZNF805, TIMM17A, MIR573, PACSIN3, RPL30, IFT43, LOC283038, SUMO1, LMO4, PKIB, KITLG, PPP1R9B, LRRC14, DNAJC25, VPS29, UCKL1, LOC644936, MISO1, KCNJ13, ODAD3, IRGQ,
ACKR2, RBM4, TBCC, SQOR, DCAF11, TRAPPC12, MREG, ZNF75A, ENSA, TRIM45, CABP7, DNAJB2, NIBAN1, ATP9A, NRL, SETD9, GDPD3, NEU1, MARCKS, ERP29, PTPMT1, ZNF821, UBE3B, KDM7A, COA5,
NDUFA8, CASP7, TCEAL4, PPP1CB, MFAP1, INPPL1, DNAAF8, RBPMS, ZNF77, PLCH1, SMUG1, MOAP1, PDCL3P4, LOC100132731, SLC37A3, ZNF774, ZNF875, TMEM242, SERPINI1, TXN, DNALI1, ALMS1P1, ZNF44, TECPR2, PDRG1,
GRSF1, COX18, CDC42, SRP54, TRIAP1, TMEM9B, ETFBKMT, MAP3K1, ZNF441, SPTLC2, CLUL1, TTLL7, GCNT2, ECH1, SLC35D4, TM9SF3, TMEM45B, GLTPD2, S100A16, HSP90AA4P, RGS9BP, FAM120B, PACSIN2, FAM131B, PDCD6,
H1-0, GSR, BNIPL, GK, MTDH, MIR3198-2, LRRC70, LINC01144, NPHP1, LOC145837, MTCH2, SNORA72, FTO-IT1, TPD52L1, ASTN2, PSMD5, EHHADH, IQSEC1, SNX4, FNBP1L, GLTP, PIAS3, HESX1, ZNF91, GOLGB1,
SUPT7L, GOLGA7, JKAMP, CNPY3, TEX30, TNFSF10, ZC3H7A, STBD1, MRPL19, SLA2, RNF5P1, RGS11, NAPG, TMEM223, MICU1, STXBP3, FAH, MRPL49, FKBP4, ANK3, PIGK, SLC61A1, GORASP2, TMEM14A, SPICE1,
TNFRSF19, EIF2B4, PPP5D1P, ZNF548, ODR4, CCDC154, SERP1, TMEM116, SLC9A8, SNRPD3, DGAT1, FIBP, BRIX1, SUSD6, B3GAT2, PIERCE2, SMIM7, PLEKHF2, TMEM268, NDUFA13, SEZ6L2, STON1, C18orf32, PSMB1, CD81,
BLOC1S4, PRPF18, PPP2CB, ARHGAP1

Low expression (32):
PUS3, CPSF7, LOC389765, SLC23A2, PATL1, TLN1, ZFP91, MTMR2, LARP1, GIT1, POLR1E, CCDC86, SNORD62B, PARP4, RNF145, FADS3, SNORD35A, CTPS1, DIDO1, ZNF236, PMAIP1, SNHG4, TCOF1, KANSL1, CACNB1,
E2F4, JRKL, CCDC28B, STARD4, DDB1, FLRT1, NR2C2
